Compound: PD217986
Species: Homo sapiens
Database: Probes & Drugs

Targets (5):
- ALDH1A1 (aldehyde dehydrogenase 1 family member A1): biochemical pActivity 4.7
- ALDH3A1 (aldehyde dehydrogenase 3 family member A1): biochemical pActivity 5.89
- CA1 (carbonic anhydrase 1): biochemical pActivity 8.07
- CA2 (carbonic anhydrase 2): biochemical pActivity 8.3
- F12 (coagulation factor XII): biochemical pActivity 4.65
